IFNL3 (Homo sapiens): relations recorded in MSigDB transcription factor motif sets

IFNL3 has its expression controlled by IRF1; IRF2; IRF8; REPIN1; STAT1; STAT2.